Organism: Macaca mulatta
Source: Gene Ontology annotations
Aspect: biological process
Evidence codes: IEA electronic annotation

Genes annotated directly (2):
- NKX3-1 (NK3 homeobox 1): involved in, IEA
- SOX9 (SRY-box transcription factor 9): involved in, IEA

Further genes annotated to more specific terms (2):
- CRIP1 (cysteine rich protein 1)
- PSAP (prosaposin)

GO term: prostate gland development
The process whose specific outcome is the progression of the prostate gland over time, from its formation to the mature structure. The prostate gland is a partly muscular, partly glandular body that is situated near the base of the mammalian male urethra and secretes an alkaline viscid fluid which is a major constituent of the ejaculatory fluid.
Identifier: GO:0030850
Synonyms: prostate development
Parent terms: is a reproductive structure development; is a gland development; part of urogenital system development
Child terms with annotated genes: prostate gland morphogenesis (3); prostate gland growth (2); epithelial cell proliferation involved in prostate gland development (1)
